# RABAC1

Organism: Homo sapiens
Source: miEAA, miRTarBase mature

microRNAs (44):
hsa-miR-8057, hsa-miR-4772-3p, hsa-miR-6500-3p, hsa-miR-6771-5p, hsa-miR-4433a-5p, hsa-miR-423-5p, hsa-miR-129-5p, hsa-miR-520f-3p, hsa-miR-1827, hsa-miR-6872-3p, hsa-miR-4473, hsa-miR-4722-5p, hsa-miR-302c-3p, hsa-miR-4768-3p, hsa-miR-6893-5p, hsa-miR-4284, hsa-miR-6808-5p, hsa-miR-510-3p, hsa-miR-6894-3p, hsa-miR-150-5p, hsa-miR-7160-5p, hsa-miR-18a-5p, hsa-miR-4478, hsa-miR-24-3p, hsa-miR-6890-3p,
hsa-miR-6778-3p, hsa-miR-4669, hsa-miR-4649-3p, hsa-miR-512-3p, hsa-miR-1304-3p, hsa-miR-6746-5p, hsa-miR-6884-5p, hsa-miR-4433b-5p, hsa-miR-3929, hsa-miR-940, hsa-miR-653-5p, hsa-miR-665, hsa-miR-3657, hsa-miR-485-5p, hsa-miR-379-3p, hsa-miR-4763-5p, hsa-miR-6747-3p, hsa-miR-3614-5p, hsa-miR-34b-3p
